Curated Gene Ontology annotations of one organism
Evidence codes: EXP inferred from experiment

A2-type glycerophospholipase activity (molecular function, GO:0004623)
- P0DRM4 (Phospholipase A2 LaPLA2-1): enables, EXP PMID:33340503

extracellular region (cellular component, GO:0005576)
- P0DRM3 (Insecticidal scorpine-like peptide LaIT3): located in, EXP PMID:31448688; located in, EXP PMID:38113946
- P0C5F2 (Insecticidal toxin LaIT1): located in, EXP PMID:17681581
- P0DRM0 (Toxin La-alphaKTx7): located in, EXP PMID:40871500
- P0DRL7 (Toxin La-alphaKTx4): located in, EXP PMID:40871500
- P0DRM4: located in, EXP PMID:33340503
- P0C5F3 (Venom peptide La1): located in, EXP PMID:17559900
- P0DYA9 (Toxin LaIT6): located in, EXP PMID:40871500
- C7G3K3 (Peptide LaIT2): located in, EXP PMID:19966481
- P0DRL5 (Toxin La-alphaKTx2): located in, EXP PMID:40871500
- P0DRL6 (Toxin La-alphaKTx3): located in, EXP PMID:40871500

Organism: Liocheles australasiae
